SIPA1 (signal-induced proliferation-associated 1)
Homo sapiens, ChIP-Atlas target genes

Method: ChIP-seq peaks within 1 kb of the transcription start site, averaged over public experiments; at most 1,000 genes are listed

Genes ranked by mean peak score (22):
SIPA1 MTRNR2L2 MTRNR2L8 EDA TAS1R3 RGPD2 RGPD1 MTRNR2L9 TAS1R2 HERC6 DCDC2 MTRNR2L10 PARP2 OR4F17 API5 ANXA2R ZNF430 IL33R NLRP12 CST8 CDH1 KCNJ1
